Organism: Saccharomyces cerevisiae S288C
Source: Gene Ontology annotations
Aspect: biological process
Evidence codes: IBA biological aspect of ancestor; IDA direct assay; IMP mutant phenotype; NAS non-traceable author statement

Genes annotated directly (16):
- RTT10 (tRNA (34-2'-O)-methyltransferase regulator RTT10): involved in, IMP PMID:21880895
- VPS35 (retromer subunit VPS35): involved in, NAS PMID:9700157
- GTR2 (Gtr2p): involved in, IDA PMID:16732272
- VPS5 (sorting nexin 1): involved in, NAS PMID:9700157
- SLM4 (Slm4p): involved in, IDA PMID:16732272
- SNX4 (Snx4p): involved in, IMP PMID:32074001; IBA
- VPS17 (retromer subunit VPS17): involved in, NAS PMID:9700157
- GTR1 (Rag GTPase GTR1): involved in, IDA PMID:16732272
- MEH1 (Meh1p): involved in, IDA PMID:16732272
- DRS2 (aminophospholipid-translocating P4-type ATPase DRS2): involved in, IMP PMID:24272750; IBA
- VPS29 (retromer subunit VPS29): involved in, NAS PMID:9700157
- PEP8 (retromer subunit PEP8): involved in, NAS PMID:9700157
- LTV1 (ribosome biogenesis protein LTV1): involved in, IDA PMID:16732272
- RRT2 (diphthamide synthase): involved in, IMP PMID:21880895
- YPT1 (Rab family GTPase YPT1): involved in, IMP PMID:20059749
- RCY1 (Rcy1p): involved in, IMP PMID:24272750

Genes annotated directly: involved in, IBA (4):
DNF3 SNX3 VPS52 VPS54

Complexes and other annotated entities (2):
- GSE complex: involved in, IDA PMID:16732272
- Retromer complex: involved in, NAS PMID:9700157

Further genes annotated to more specific terms (3):
- CDC48 (AAA family ATPase CDC48)
- IST1 (Ist1p)
- NPL4 (nuclear protein localization protein 4)

GO term: endocytic recycling
The directed movement of membrane-bounded vesicles from endosomes back to the plasma membrane, a trafficking pathway that promotes the recycling of internalized transmembrane proteins.
Identifier: GO:0032456
Synonyms: retrograde transport, endosome to plasma membrane
Parent terms: is a endosomal transport; is a vesicle-mediated transport to the plasma membrane
Child terms with annotated genes: endosome to plasma membrane protein transport (4)
